# 5-(carboxyamino)imidazole ribonucleotide mutase activity

Organism: Pseudomonas aeruginosa PAO1
Source: Gene Ontology annotations
Aspect: molecular function
Evidence codes: IBA biological aspect of ancestor; IEA electronic annotation

Catalysis of the reaction: 5-carboxyamino-1-(5-phospho-D-ribosyl)imidazole = 5-amino-1-(5-phospho-D-ribosyl)imidazole-4-carboxylate.

Genes annotated directly (1):
- purE (5-(carboxyamino)imidazole ribonucleotide mutase): enables, IEA; IBA

Identifier: GO:0034023
Parent terms: is a intramolecular transferase activity
